Conventional Dendritic Cell cDC1, lymph node
Homo sapiens, Human Reference Atlas ASCT+B tables

Located in: Paracortical Cord
Organ: lymph node
References: Summers KL, Hock BD, McKenzie JL, Hart DN. Phenotypic characterization of five dendritic cell subsets in human tonsils. Am J Pathol. 2001 Jul;1591:285-95. https://doi.org/10.1016/S0002-94401061694-X. PMID: 11438475; PMCID: PMC1850402.; https://doi.org/10.1016/S0002-94401061694-X; Granot T, Senda T, Carpenter DJ, Matsuoka N, Weiner J, Gordon CL, Miron M, Kumar BV, Griesemer A, Ho SH, Lerner H, Thome JJC, Connors T, Reizis B, Farber DL. Dendritic Cells Display Subset and Tissue-Specific Maturation Dynamics over Human Life. Immunity. 2017 Mar 21;463:504-515. https://doi.org/10.1016/j.immuni.2017.02.019. PMID: 28329707; PMCID: PMC5415308.; https://doi.org/10.1016/j.immuni.2017.02.019

Gene markers (5):
IDO1, XCR1, CADM1, CLEC9A, BATF3

Protein markers (4):
- CD13+
- CD141++
- CD11c+
- HLA-DR+
